Gene list: GOBP_POSITIVE_REGULATION_BY_SYMBIONT_OF_ENTRY_INTO_HOST
Species: Homo sapiens
Database: MSigDB 2026.2.Hs, GO biological process
Description: positive regulation by symbiont of entry into host
Exact source: GO:0075294

Members (9):
BSG FURIN HMGB1 LGALS1 LGALS9 P4HB SMPD1 TMPRSS2 TMPRSS4
